# Choledochal Cyst

Organism: Homo sapiens
Source: Enrichr library GeDiPNet 2023
Set type: genes associated with a disease
Resource: http://gedipnet.bicnirrh.res.in/

Genes (9):
AQP1, CFTR, CTRC, PKHD1, PRSS1, SCT, SLC4A2, SPINK1, USP9X
